Organism: Rattus norvegicus
Source: Gene Ontology annotations
Aspect: molecular function
Evidence codes: IEA electronic annotation

Genes annotated directly (1):
- Tpk1 (thiamin pyrophosphokinase 1): enables, IEA

GO term: thiamine binding
Binding to thiamine (vitamin B1), a water soluble vitamin present in fresh vegetables and meats, especially liver.
Identifier: GO:0030975
Synonyms: thiamin binding; vitamin B1 binding
Parent terms: is a vitamin binding; is a cation binding; is a alcohol binding; is a heterocyclic compound binding; is a sulfur compound binding
